# TG(22:4(7Z,10Z,13Z,16Z)/14:0/22:4(7Z,10Z,13Z,16Z))

Organism: Homo sapiens
Source: Harmonizome dataset HMDB Metabolites of Enzymes
Set type: metabolite
Association: protein-metabolite associations by manual literature curation
Measurement: association by literature curation

Genes (34):
PLB1, CPT1A, APOB, PNLIPRP1, APOA5, PNPLA4, APOC3, CES1, CD36, LIPC, PNLIP, SLC27A1, MGLL, DGAT2, LPL, PNLIPRP2, MOGAT3, APOA4, CPT1B, LIPA, CPT2, CEL, MOGAT1, LIPF, MOGAT2,
APOA1, MTTP, DGAT1, P4HB, APOE, PNPLA3, LIPE, CETP, LIPG

Link: http://www.hmdb.ca/metabolites/HMDB54640
